# Lymphoma_Gentles09_780genes

Organism: Homo sapiens
Source: GeneSigDB
Tissue: Lymphoma
Study organism: Human
Platform: Custom Oligo Array
Source paper: PMID 19636063, TableS61

Table S6. Genes that are repressed in nave  memory  cord blood cells relative to centroblasts and centrocytes in the dataset of Basso et al. (Nature Genet 2005) (XLS  176 KB)

Genes (574):
ABCA6, ABR, ACAA2, ACADM, ACP2, ACTL6A, ACTR3, ADA, AFF2, AK2, ALMS1, ANAPC10, ANAPC15, ANKRD26, ANP32A, ANP32B, ANP32E, AP3S1, APOM, ARHGAP11A, ARHGAP19, ARHGAP35, ARPC1A, ARPC5, ASH2L,
ASPH, ATP2A2, ATP5F1C, ATP5MC3, ATP5MF, ATP5PF, ATP6V1A, ATP6V1D, ATXN3, AURKA, AURKB, AZIN1, BAG2, BARD1, BCAR3, BCL6, BCL7A, BFSP2, BIK, BIRC5, BLM, BMP7, BRCA1, BRCA2, BRD8,
BRWD1, BUB1, BUB1B, BUB3, CADPS, CALM2, CALM3, CAMK1, CAMP, CASP2, CASP3, CBX3, CBX5, CCDC69, CCNA2, CCNB1, CCNB2, CCNE1, CCNE2, CCNF, CD38, CD59, CD80, CDC20, CDC25A,
CDC25B, CDC25C, CDC27, CDC6, CDC7, CDK2, CDK7, CDKN2C, CDKN3, CDT1, CDV3, CENPA, CENPE, CENPF, CENPS, CEP57, CETN3, CHAF1A, CHEK1, CIAPIN1, CIT, CKAP5, CKS1B, CLIC4, CLPX,
CLTA, CLTC, CNIH1, COMMD4, COPB2, COPS3, COPS8, COQ7, COX11, COX17, COX8A, CPM, CPNE3, CRADD, CSTF1, CSTF2, CSTF3, CTCF, CTNNAL1, DAAM1, DBF4, DBI, DCK, DCP2, DCTN3,
DDB1, DDX1, DEK, DHFR, DHX9, DLEU2, DMC1, DMD, DMXL2, DNAJC7, DNAJC8, DNAJC9, DNM1L, DNMT1, DOCK9, DPYSL2, DSTN, DTYMK, DUT, DYNLL1, E2F1, E2F2, E2F5, EDEM1, EED,
EFNB2, EIF4E2, ENPP1, EPS15, ERH, ESPL1, ETFA, ETFDH, EWSR1, EXO1, EXT1, EZH2, FADD, FANCA, FAS, FBLN5, FBXL14, FEN1, FEZ1, FGFR1, FKBP5, FLOT1, FOXM1, FUBP1, GCH1,
GCHFR, GCNT2, GET1, GGH, GINS1, GMDS, GMFB, GMPS, GNG5, GOT2, GPSM2, GRHPR, GRSF1, GSTZ1, GTF2E2, GTF2H5, GTSE1, H1-5, H2AC17, H2AX, H2AZ1, H2AZ2, H3C11, H4C13, H4C3,
HACD2, HAT1, HDAC1, HDGF, HIBCH, HIRIP3, HMCES, HMGB2, HMGB3, HMGN1, HMMR, HS2ST1, HSBP1, HSPA2, HTATSF1, HTR3A, HUWE1, IARS2, IDE, ILK, IMMT, IMP4, INPP5B, IRAG2, ITGB3BP,
KBTBD11, KCNN3, KEAP1, KHDRBS1, KIF11, KIF14, KIF22, KIF23, KIF2C, KIF3A, KIFC1, KLF12, KNTC1, KPNA2, KRAS, LANCL1, LBR, LHFPL2, LIG1, LIMK2, LIMS1, LMNB1, LMNB2, LOXL2, LPP,
LRRC32, LRRC42, LSM14A, LSM3, LSM6, LTBP1, LYPLA1, MACROH2A1, MAD2L1, MAF, MAGOH, MALL, MAP2K1, MARCKSL1, MAST2, MBD2, MBD4, MCM2, MCM3, MCM4, MCM5, MCM6, MCM7, MDH1, MEF2B,
MELK, METAP2, MFAP1, MFHAS1, MKI67, MLH1, MME, MMUT, MPC2, MPHOSPH9, MRPL58, MRPS11, MRPS27, MRPS31, MRPS6, MSH2, MSH6, MTF2, MTHFS, MYB, MYBL1, MYBL2, MYL6B, MYO1E, MYRIP,
NAP1L4, NASP, NAT1, NCALD, NDUFAB1, NDUFB3, NDUFC1, NDUFS1, NDUFS6, NDUFV2, NEK2, NFYB, NMU, NPAS1, NR3C1, NSD2, NT5C2, NUDT1, NUDT21, NUP50, ODC1, OGG1, OIP5, P4HA2, PAPSS1,
PAQR4, PARN, PARP1, PARP2, PASK, PCLAF, PCMT1, PCNA, PCNT, PDCL, PDE8B, PDHB, PDK3, PEX14, PEX5, PFDN4, PFKM, PGAM1, PIK3CG, PIN1, PIP, PLK1, PLK4, PLXNB2, PMPCB,
PMS2, PMVK, POLA2, POLD3, POLE2, POLR2B, POLR2G, POU4F1, PPM1G, PPP1CA, PPP1CC, PPP1R7, PPP1R8, PPP2CA, PPP2R5C, PPP3CB, PPP4C, PPP6C, PRDX1, PRDX3, PRDX6, PRIM1, PRKAR2B, PRKCD, PRKDC,
PRKRA, PRORP, PRPSAP2, PSIP1, PSMA2, PSMA3, PSMA4, PSMA6, PSMB1, PSMB2, PSMB3, PSMC3IP, PSMC6, PSMD10, PSMD12, PSMD14, PSMD6, PTBP1, PTPN9, PTS, PTTG1, PTTG2, RABGAP1, RABGAP1L, RAC1,
RAD17, RAD21, RAD51AP1, RAD51C, RAD54L, RAG1, RALA, RALBP1, RANBP1, RAP1B, RAP2A, RAPGEF5, RBBP4, RBBP5, RBBP8, RBM6, RBMX, RCBTB2, RCOR1, RECQL4, RFC1, RFC2, RFC3, RFC4, RFC5,
RGS10, RGS13, RLN2, RNASEH2A, RNF103, ROCK2, RPA1, RPA3, RPL39L, RPP30, RPS6KB1, RRAGA, RRM1, RRM2, SAC3D1, SAP18, SAP30, SAR1A, SCARB1, SDHB, SDHC, SDHD, SEC14L1, SEC24D, SEM1,
SEPHS2, SFPQ, SHANK2, SHMT1, SIAH2, SLBP, SLC16A1, SLC16A2, SLC16A6, SLC1A1, SLC1A4, SLC25A13, SLC25A20, SLC2A5, SLC30A4, SLC30A9, SLC39A8, SLC43A1, SLCO3A1, SMAD2, SMAD5, SMARCA4, SMARCD2, SMS, SMTN,
SNAPC1, SNRPG, SNTA1, SNTB2, SOD1, SPAG5, SPCS2, SPINK2, SPRED2, SRP54, SRP9, SRPK1, SS18, SSBP2, SSX2, STAU2, STIL, STK39, STMN1, SUMO1, SUPT4H1, SUZ12, SYNCRIP, SYNE2, SYT11,
TAF12, TASOR2, TCEA1, TCF3, TERF2, TERF2IP, TFDP1, TIAM1, TIMELESS, TJP2, TK1, TMEM106C, TMEM131L, TMPO, TOP1, TOP2A, TOPBP1, TPGS2, TPX2, TRAIP, TRIP13, TROAP, TSC1, TSG101, TTC1,
TTK, TTLL5, TUBB, TUBB2A, TUBB2B, TUBB3, TUBB4B, TUBG1, TUBGCP3, TXNDC9, TXNRD1, TYMS, U2AF1, UBA2, UBE2A, UBE2C, UBE2G1, UBE2I, UBE2J1, UBE2L3, UBE2N, UBE2S, UCHL1, UFD1, UGP2,
UGT2B7, UNG, USP1, USP10, USP12, USP6, USP7, VAMP1, VBP1, VDR, VGLL4, VNN2, VRK1, WAPL, WDHD1, WEE1, XPNPEP1, XPO1, XRCC4, YWHAE, YWHAH, YWHAQ, ZNF207, ZWINT
